# nociceptin receptor activity (GO:0001626)

Organism: Homo sapiens
Source: miEAA, GO Annotations indirect mature

microRNAs (26):
- hsa-let-7a-5p
- hsa-let-7b-5p
- hsa-let-7c-5p
- hsa-let-7d-5p
- hsa-let-7e-5p
- hsa-let-7f-5p
- hsa-let-7g-5p
- hsa-let-7i-5p
- hsa-miR-125a-5p
- hsa-miR-125b-5p
- hsa-miR-202-3p
- hsa-miR-324-5p
- hsa-miR-331-3p
- hsa-miR-4319
- hsa-miR-4458
- hsa-miR-4500
- hsa-miR-544b
- hsa-miR-6499-3p
- hsa-miR-6729-3p
- hsa-miR-6733-3p
- hsa-miR-6786-3p
- hsa-miR-6793-3p
- hsa-miR-6801-3p
- hsa-miR-6810-3p
- hsa-miR-7162-3p
- hsa-miR-98-5p
